microRNA: rco-miR399b
Species: Mus musculus
Database: DIANA-TarBase v9

Targets supported by HITS-CLIP (2):
Mdh1 Plekha3
